Organism: Bradyrhizobium diazoefficiens USDA 110
Source: iModulonDB, dataset modulome
Method: independent component analysis of an RNA expression compendium
Expression variance explained: 0.17%

Member genes:
- bsl3211
- blr7853
- blr3511
- blr0274
- bll1762
- bll8013
- bll8011
- bll6075
- bsr7390
- bll7565
- blr5260
- blr4532
- blr1765
- bll8068
- blr8037
- bll6939
- bll4526
- bll0863
- bll0881
- bll6309
- blr4098
- bll3011
- bll3116
- blr8004
- bll8248
- blr2475
- bll0543
- blr2225
- blr4007
- bsr7503
- blr6160

iModulon: Null-1 iModulon
Regulator: Null
Function: Null
Category: Uncharacterized
